Organism: Mus musculus
Source: Mouse Genome Informatics, Mammalian Phenotype annotations of single-gene genotypes

Genes whose perturbation gives this phenotype (92):
- Adcy3 (adenylate cyclase 3): Adcy3<tm1Drs>/Adcy3<tm1Drs> PMID:26868444
- Adgrb1 (adhesion G protein-coupled receptor B1): Adgrb1<tm1Egvm>/Adgrb1<tm1Egvm> PMID:25751059
- Adnp (activity-dependent neuroprotective protein): Adnp<em1Ant>/Adnp<+>
- Ap1s2 (adaptor-related protein complex 1, sigma 2 subunit): Ap1s2<tm1Pschu>/Ap1s2<tm1Pschu> PMID:20203623
- Arx (aristaless related homeobox): Arx<tm5Kki>/Y PMID:28602636; Arx<tm4Kki>/Y PMID:28602636
- Atp1a3 (ATPase, Na+/K+ transporting, alpha 3 polypeptide): Atp1a3<tm1.1Tmklh>/Atp1a3<+> PMID:27549929
- Atp9a (ATPase, class II, type 9A): Atp9a<em1Bcgen>/Atp9a<em1Bcgen> PMID:36604604
- Brd7 (bromodomain containing 7): Brd7<tm1.2Ligy>/Brd7<tm1.2Ligy> PMID:25721744
- Btg1 (BTG anti-proliferation factor 1): Btg1<tm1Ftir>/Btg1<tm1Ftir> PMID:22969701
- Ccdc88a (coiled coil domain containing 88A): Ccdc88a<tm2.1Mat>/Ccdc88a<tm2.1Mat> PMID:25378165; Ccdc88a<tm1Mat>/Ccdc88a<+> PMID:25378165
- Chmp2b (charged multivesicular body protein 2B): Chmp2b<tm1.1Hiok>/Chmp2b<+> PMID:34130995
- Clstn2 (calsyntenin 2): Clstn2<tm1Amcr>/Clstn2<tm1Amcr> PMID:26171716
- Crbn (cereblon): Crbn<tm1.2Jjh>/Crbn<tm1.2Jjh> PMID:29459374
- Ddhd2 (DDHD domain containing 2): Ddhd2<tm1Crv>/Ddhd2<tm1Crv> PMID:25267624
- Dgcr8 (DGCR8, microprocessor complex subunit): Dgcr8<Gt(XG058)Byg>/Dgcr8<+> PMID:23719809
- Dgkh (diacylglycerol kinase, eta): Dgkh<tm1Skne>/Dgkh<tm1Skne> PMID:27167678
- Dlgap4 (DLG associated protein 4): Dlgap4<Gt(XH723)Byg>/Dlgap4<Gt(XH723)Byg> PMID:30664629
- Dnmt1 (DNA methyltransferase 1): Dnmt1<em2Jiemw>/Dnmt1<+> PMID:34516921
- Dstyk (dual serine/threonine and tyrosine protein kinase): Dstyk<tm1.2Zlh>/Dstyk<tm1.2Zlh> PMID:25400726
- Dyrk1a (dual-specificity tyrosine phosphorylation regulated kinase 1a): Dyrk1a<em1Kzy>/Dyrk1a<+> PMID:29223763
- Eid1 (EP300 interacting inhibitor of differentiation 1): Eid1<em1Gpt>/Eid1<em1Gpt> PMID:30926163
- Eml1 (echinoderm microtubule associated protein like 1): Eml1<heco>/Eml1<heco> PMID:18562329
- Fgf13 (fibroblast growth factor 13): Fgf13<em1Xuzh>/Y PMID:34184986
- Fgf14 (fibroblast growth factor 14): Fgf14<tm1Dor>/Fgf14<tm1Dor> PMID:17236779
- Fosb (Fos B proto-oncogene, AP-1 transcription factor subunit): Fosb<tm2.1Yun>/Fosb<tm2.1Yun> PMID:21679928
- Foxn1 (forkhead box N1): Foxn1<nu>/Foxn1<nu> PMID:15141078
- Ftsj1 (FtsJ RNA 2'-O-methyltransferase 1): Ftsj1<tm1Tomik>/Y PMID:33771871
- Gnb1 (guanine nucleotide binding protein (G protein), beta 1): Gnb1<em1Dgold>/Gnb1<+> PMID:37275776
- Gpr83 (G protein-coupled receptor 83): Gpr83<tm1.2Lex>/Gpr83<tm1.2Lex> PMID:23088626
- Gprasp2 (G protein-coupled receptor associated sorting protein 2): Gprasp2<tm1.1Jpe>/Y PMID:30926797
- Gripap1 (GRIP1 associated protein 1): Gripap1<tm1Rlh>/Gripap1<tm1Rlh> PMID:28285821
- Grn (granulin): Grn<tm1.1Hiok>/Grn<+> PMID:34130995
- Hfe (homeostatic iron regulator): Hfe<tm2Sly>/Hfe<tm2Sly> PMID:24439478
- Hnrnph2 (heterogeneous nuclear ribonucleoprotein H2): Hnrnph2<em2Jpat>/Y PMID:37463454
- Hprt1 (hypoxanthine phosphoribosyltransferase 1): Hprt1<tm1(MAPT)Dph>/Y PMID:27297240
- Immt (inner membrane protein, mitochondrial): Immt<Gt(AW0256)Wtsi>/Immt<+> PMID:36974636
- Iqsec2 (IQ motif and Sec7 domain 2): Iqsec2<em1Csbg>/Iqsec2<+> PMID:31439632; Iqsec2<em1Alev>/Iqsec2<em1Alev> PMID:30842726
- Kansl1 (KAT8 regulatory NSL complex subunit 1): Kansl1<em1.1Cya>/Kansl1<+> PMID:35177641
- Kcnq2 (potassium voltage-gated channel, subfamily Q, member 2): Kcnq2<tm1.1Lvi>/Kcnq2<+> PMID:32239694
- Kdm5c (lysine demethylase 5C): Kdm5c<tm1.2Yshi>/Y PMID:26804915
- Kif21b (kinesin family member 21B): Kif21b<tm2a(KOMP)Wtsi>/Kif21b<tm2a(KOMP)Wtsi> PMID:27117409
- Kif3b (kinesin family member 3B): Kif3b<tm1Noh>/Kif3b<+> PMID:31746486
- Kmt2d (lysine (K)-specific methyltransferase 2D): Kmt2d<Gt(RRT024)Byg>/Kmt2d<+> PMID:25273096
- L2hgdh (L-2-hydroxyglutarate dehydrogenase): L2hgdh<Gt(DC0625)Wtsi>/L2hgdh<Gt(DC0625)Wtsi> PMID:25763823
- Lhx5as1 (LIM homeobox 5, antisense 1): Lhx5as1<em1Jzx>/Lhx5as1<em1Jzx> PMID:35196493
- Lrrc4b (leucine rich repeat containing 4B): Lrrc4b<tm1Lex>/Lrrc4b<tm1Lex> PMID:31166939
- Marveld1 (MARVEL (membrane-associating) domain containing 1): Marveld1<tm1.2Liy>/Marveld1<tm1.2Liy> PMID:30250269
- Mrpl3 (mitochondrial ribosomal protein L3): Mrpl3<dcr>/Mrpl3<dcr> PMID:32341096
- Nedd9 (neural precursor cell expressed, developmentally down-regulated gene 9): Nedd9<tm1.1Mcda>/Nedd9<tm1.1Mcda> PMID:26683084
- Nfix (nuclear factor I/X): Nfix<tm1.1Rmg>/Nfix<+> PMID:30503862
- Ngf (nerve growth factor): Ngf<tm1Gne>/Ngf<+> PMID:31685654
- Nlgn1 (neuroligin 1): Nlgn1<em1Taku>/Nlgn1<em1Taku> PMID:28841651
- Nlrp6 (NLR family, pyrin domain containing 6): Nlrp6<tm1Opaz>/Nlrp6<tm1Opaz> PMID:20923861
- Nsun5 (NOL1/NOP2/Sun domain family, member 5): Nsun5<em1Lgch>/Nsun5<em1Lgch> PMID:30485550
- Nxf7 (nuclear RNA export factor 7): Nxf7<tm1.1Froy>/Nxf7<tm1.1Froy> PMID:23675524
- Phf8 (PHD finger protein 8): Phf8<tm1.1Cdcn>/Y PMID:29317619
- Prex1 (phosphatidylinositol-3,4,5-trisphosphate-dependent Rac exchange factor 1): Prex1<tm1Hcew>/Prex1<tm1Hcew> PMID:26621702
- Prrt1 (proline-rich transmembrane protein 1): Prrt1<tm1(KOMP)Vlcg>/Prrt1<tm1(KOMP)Vlcg> PMID:29490264
- Pten (phosphatase and tensin homolog): Pten<tm1.1Yxy>/Pten<tm1.1Yxy> PMID:28636948
- Ptma (prothymosin alpha): Ptma<tm1.1Got>/Ptma<+> PMID:28122138
- Rbfox3 (RNA binding protein, fox-1 homolog (C. elegans) 3): Rbfox3<tm1a(EUCOMM)Hmgu>/Rbfox3<tm1a(EUCOMM)Hmgu> PMID:26619789
- Rps23rg1 (ribosomal protein S23, retrogene 1): Rps23rg1<em1Ywuz>/Rps23rg1<em1Ywuz> PMID:30292394
- Scn1a (sodium channel, voltage-gated, type I, alpha): Scn1a<tm1Wac>/Scn1a<+> PMID:22914087
- Sctr (secretin receptor): Sctr<tm1Brd>/Sctr<tm1Brd> PMID:17008357
- Shank3 (SH3 and multiple ankyrin repeat domains 3): Shank3<tm1.1Pfw>/Shank3<tm1.1Pfw> PMID:24259569; Shank3<tm1d(KOMP)Mbp>/Shank3<tm1d(KOMP)Mbp> PMID:25852484; Shank3<tm2.2Yhj>/Shank3<tm2.2Yhj> PMID:27161151; 5 more
- Sipa1l1 (signal-induced proliferation-associated 1 like 1): Sipa1l1<tm1Taki>/Sipa1l1<tm1Taki> PMID:35121636
- Slc12a5 (solute carrier family 12, member 5): Slc12a5<tm1Hsav>/Slc12a5<tm2Hsav> PMID:15813942
- Slc6a8 (solute carrier family 6 (neurotransmitter transporter, creatine), member 8): Slc6a8<tm1.2Lbar>/Y PMID:25485098
- Sorcs3 (sortilin-related VPS10 domain containing receptor 3): Sorcs3<tm1.1Tew>/Sorcs3<tm1.1Tew> PMID:24069373
- Sorl1 (sortilin-related receptor, LDLR class A repeats-containing): Sorl1<tm1Tew>/Sorl1<tm1Tew> PMID:22986780
- Sp4 (trans-acting transcription factor 4): Sp4<tm3(Sp4)Krc>/Sp4<tm3(Sp4)Krc> PMID:20634195
- Stub1 (STIP1 homology and U-Box containing protein 1): Stub1<tm1Cpat>/Stub1<tm1Cpat> PMID:24113144
- Supt16 (SPT16, facilitates chromatin remodeling subunit): Supt16<em1Hguo>/Supt16<+> PMID:36226587
- Tafa2 (TAFA chemokine like family member 2): Tafa2<tm1Zgwg>/Tafa2<tm1Zgwg> PMID:30137205
- Tafa5 (TAFA chemokine like family member 5): Tafa5<em1Yw>/Tafa5<em1Yw> PMID:32317715
- Tardbp (TAR DNA binding protein): Tardbp<tm1.1Hiok>/Tardbp<+> PMID:34130995
- Tcf4 (transcription factor 4): Tcf4<em1Bdph>/? PMID:29222403; Tcf4<tm1Zhu>/Tcf4<+> PMID:27568567
- Tet1 (tet methylcytosine dioxygenase 1): Tet1<tm1.1Gxu>/Tet1<tm1.1Gxu> PMID:23770080
- Thoc2 (THO complex 2): Thoc2<em1Gecz>/Y PMID:38331934
- Tmco1 (transmembrane and coiled-coil domains 1): Tmco1<em1Smoc>/Tmco1<em1Smoc> PMID:27212239
- Trappc9 (trafficking protein particle complex 9): Trappc9<em1Xyli>/Trappc9<em1Xyli> PMID:33208359
- Trim67 (tripartite motif-containing 67): Trim67<tm1.2Slgu>/Trim67<tm1.2Slgu> PMID:29911180
- Trmt10a (tRNA methyltransferase 10A): Trmt10a<em1Tomik>/Trmt10a<em1Tomik> PMID:38950903
- Tspan7 (tetraspanin 7): Tspan7<tm1Mpass>/Tspan7<tm1Mpass> PMID:28968657
- Ube2a (ubiquitin-conjugating enzyme E2A): Ube2a<tm1Agr>/Y PMID:26476408
- Uqcrc1 (ubiquinol-cytochrome c reductase core protein 1): Uqcrc1<tm1Zzuo>/Uqcrc1<+> PMID:30666338
- Vcp (valosin containing protein): Vcp<tm1.1Hiok>/Vcp<+> PMID:34130995
- Vps13b (vacuolar protein sorting 13B): Vps13b<em1Yosl>/Vps13b<em1Yosl> PMID:31495077
- Wwc1 (WW, C2 and coiled-coil domain containing 1): Wwc1<tm1.1Arsc>/Wwc1<tm1.1Arsc> PMID:24117625
- Ythdf1 (YTH N6-methyladenosine RNA binding protein 1): Ythdf1<em1Chhe>/Ythdf1<em1Chhe> PMID:30401835
- Zdhhc9 (zinc finger, DHHC domain containing 9): Zdhhc9<tm1Lex>/Y PMID:29944857
- Zfp804a (zinc finger protein 804A): Zfp804a<em1Yqd>/Zfp804a<em1Yqd> PMID:33303946

Phenotype: impaired spatial learning
impaired ability to ascertain or acquire spatial location information in order to improve navigation or other behavior using such location cues
Identifier: MP:0012307
Parent terms: is a abnormal spatial learning; is a impaired learning
